GO term: response to progesterone
Species: Bos taurus
Database: Gene Ontology annotations
Description: Any process that results in a change in state or activity of a cell or an organism (in terms of movement, secretion, enzyme production, gene expression, etc.) as a result of a progesterone stimulus.
Identifier: GO:0032570
Synonyms: response to progesterone stimulus
Parent terms: is a response to steroid hormone; is a response to ketone
Child terms with annotated genes: cellular response to progesterone stimulus (1)
Aspect: biological process
Evidence codes: IBA biological aspect of ancestor; IDA direct assay; IEA electronic annotation; ISS sequence or structural similarity

Genes annotated directly (11):
- WBP2 (WW domain binding protein 2): involved in, IEA
- CSN3 (casein kappa): involved in, IDA (occurs in mammary gland; happens during lactation) PMID:3585228
- CSN2 (casein beta): involved in, IDA (occurs in mammary gland; happens during lactation) PMID:3585228
- CSN1S2 (casein alpha-S2): involved in, IDA (occurs in mammary gland; happens during lactation) PMID:3585228
- TGFB2 (transforming growth factor beta 2): involved in, ISS
- TGFB1 (transforming growth factor beta 1): involved in, IEA; ISS
- NR1H3 (nuclear receptor subfamily 1 group H member 3): involved in, IEA
- ABHD2 (abhydrolase domain containing 2, acylglycerol lipase): involved in, ISS
- LALBA (lactalbumin alpha): involved in, IDA (occurs in mammary gland; happens during lactation) PMID:3585228
- YAP1 (Yes1 associated transcriptional regulator): involved in, IEA
- CSN1S1 (casein alpha s1): involved in, IDA (occurs in mammary gland; happens during lactation) PMID:3585228; IBA

Further genes annotated to more specific terms (1):
VPS54
